Compound: FEXOFENADINE
Species: Homo sapiens
Database: Probes & Drugs

Targets (14):
- ALOX15 (arachidonate 15-lipoxygenase): biochemical pActivity 4.7
- APEX1 (apurinic/apyrimidinic endodeoxyribonuclease 1): biochemical pActivity 4.4
- BLM (BLM RecQ like helicase): biochemical pActivity 8.05
- CNR1 (cannabinoid receptor 1): biochemical pActivity 4.88
- DRD2 (dopamine receptor D2): biochemical pActivity 5.05
- DRD3 (dopamine receptor D3): biochemical pActivity 5.08
- HRH1 (histamine receptor H1): antagonist; biochemical pActivity 7.57; cellular pActivity 7.34; drug target
- HSD17B10 (hydroxysteroid 17-beta dehydrogenase 10): biochemical pActivity 5.5
- HTR2A (5-hydroxytryptamine receptor 2A): biochemical pActivity 5.08
- HTR2B (5-hydroxytryptamine receptor 2B): cellular pActivity 5.24
- KCNH2 (potassium voltage-gated channel subfamily H member 2): biochemical pActivity 4.64; cellular pActivity 4.64
- LMNA (lamin A/C): biochemical pActivity 6.7
- PDE3A (phosphodiesterase 3A): biochemical pActivity 4.75
- PDE4A (phosphodiesterase 4A): biochemical pActivity 4.88
